Gene set: regulation of glucan biosynthetic process
Species: Homo sapiens
Database: Harmonizome dataset GO Biological Process Annotations 2015
Description: Any process that modulates the rate, frequency, or extent of glucan biosynthesis. Glucan biosynthetic processes are the chemical reactions and pathways resulting in the formation of glucans, polysaccharides consisting only of glucose residues. (Gene Ontology, GO_0010962)
Link: http://amigo.geneontology.org/amigo/term/GO:0010962
Set type: biological process

Genes (29):
GCK IGF2 PPP1R3D INS SELENOS C1QTNF2 INPP5K AKT2 ENPP1 AKT1 PPP1CB INSR GFPT1 PPP1R3G GRB10 PPP1R3F IRS1 GSK3B IRS2 PTH PPP1R3B MTOR PPP1CA SORBS1 EPM2AIP1
DYRK2 PASK IGF1 GSK3A
